Organism: Sus scrofa
Source: Gene Ontology annotations
Aspect: molecular function
Evidence codes: IEA electronic annotation

Genes annotated directly: enables, IEA (7):
- DAPK3 (death associated protein kinase 3)
- ATF4 (activating transcription factor 4)
- JDP2 (Jun dimerization protein 2)
- NRL
- PAWR (pro-apoptotic WT1 regulator)
- ATF2 (activating transcription factor 2)
- AATF (apoptosis antagonizing transcription factor)

GO term: leucine zipper domain binding
Binding to a leucine zipper domain, a protein secondary structure exhibiting a periodic repetition of leucine residues at every seventh position over a distance covering eight helical turns.
Identifier: GO:0043522
Synonyms: leucine zipper binding
Parent terms: is a LRR domain binding
